Relations of Homo sapiens CX3CL1 in curated interaction databases, through Pathway Commons

CX3CL1 interacts with ABCC4 (BioGRID) [PMID 33961781]; ACAD10 (BioGRID) [PMID 33961781]; ADAM15 (IntAct) [PMID 24789099]; ADAM17 (BioGRID) [PMID 33961781]; ADCY6 (BioGRID) [PMID 33961781]; ARL17A (BioGRID) [PMID 33961781]; ARL17B (BioGRID) [PMID 33961781]; ATP12A (BioGRID) [PMID 33961781]; ATP1A3 (BioGRID) [PMID 33961781]; ATP7A (BioGRID) [PMID 33961781]; ATP7B (BioGRID) [PMID 33961781]; ATP8B2 (BioGRID) [PMID 33961781]; BMPR1A (BioGRID) [PMID 33961781]; C1GALT1 (BioGRID) [PMID 33961781]; C1GALT1C1 (BioGRID) [PMID 33961781]; CALML3 (BioGRID) [PMID 33961781]; CERK (BioGRID) [PMID 33961781]; CLTCL1 (BioGRID) [PMID 33961781]; CSGALNACT2 (BioGRID) [PMID 33961781]; CX3CR1 (IntAct/DIP/BioGRID/HPRD) [PMID 9931005, 10488147, 23125415]; DENND6A (BioGRID) [PMID 33961781]; DIP2A (BioGRID) [PMID 33961781]; ERBB2 (BioGRID) [PMID 33961781]; ERGIC3 (BioGRID) [PMID 33961781]; FAM171A2 (BioGRID) [PMID 33961781].
CX3CL1 interacts with FAT3 (BioGRID) [PMID 33961781]; FAT4 (BioGRID) [PMID 33961781]; FGFR4 (BioGRID) [PMID 33961781]; FGG (IntAct) [PMID 24789099]; FLT4 (BioGRID) [PMID 33961781]; FN1 (IntAct) [PMID 24789099]; FTSJ1 (BioGRID) [PMID 33961781]; GOSR2 (BioGRID) [PMID 33961781]; IFNGR1 (BioGRID) [PMID 33961781]; ITGA4 (IntAct) [PMID 23125415, 24789099]; ITGA5 (IntAct) [PMID 23125415, 24789099]; ITGAV (IntAct) [PMID 24789099]; ITGB1 (IntAct) [PMID 24789099]; ITGB2 (IntAct) [PMID 24789099]; ITGB3 (IntAct) [PMID 23125415, 24789099]; ITGB4 (IntAct) [PMID 24789099]; JAK1 (BioGRID) [PMID 33961781]; LAPTM4B (BioGRID) [PMID 33961781]; MOSPD2 (BioGRID) [PMID 33961781]; NDFIP1 (BioGRID) [PMID 33961781]; NOMO1 (BioGRID) [PMID 33961781]; NOP9 (BioGRID) [PMID 33961781]; NR2F2 (BioGRID) [PMID 33961781]; NUS1 (BioGRID) [PMID 33961781]; ORC5 (BioGRID) [PMID 33961781].
CX3CL1 interacts with PANX1 (BioGRID) [PMID 33961781]; PIK3R2 (BioGRID) [PMID 33961781]; PIK3R3 (BioGRID) [PMID 33961781]; PKN3 (BioGRID) [PMID 33961781]; PLEKHH3 (BioGRID) [PMID 33961781]; RHBDF2 (BioGRID) [PMID 33961781]; RHOBTB3 (BioGRID) [PMID 33961781]; SBF1 (BioGRID) [PMID 33961781]; SERPINB4 (BioGRID) [PMID 33961781]; SGMS2 (BioGRID) [PMID 33961781]; SLC12A4 (BioGRID) [PMID 33961781]; SLC12A9 (BioGRID) [PMID 33961781]; SLC20A1 (BioGRID) [PMID 33961781]; SLC29A1 (BioGRID) [PMID 33961781]; SLC30A5 (BioGRID) [PMID 33961781]; SLC35F5 (BioGRID) [PMID 33961781]; SLC4A7 (BioGRID) [PMID 33961781]; SLC9A1 (BioGRID) [PMID 33961781]; SRC (BioGRID) [PMID 33961781]; STX5 (BioGRID) [PMID 33961781]; STX7 (BioGRID) [PMID 33961781]; STX8 (BioGRID) [PMID 33961781]; TENM3 (BioGRID) [PMID 33961781]; TMEM11 (BioGRID) [PMID 33961781]; UGCG (BioGRID) [PMID 33961781].
CX3CL1 interacts with USP12 (BioGRID) [PMID 33961781]; USP32 (BioGRID) [PMID 33961781]; WDR20 (BioGRID) [PMID 33961781]; WDR44 (BioGRID) [PMID 33961781]; ZDHHC13 (BioGRID) [PMID 33961781]; ZDHHC9 (BioGRID) [PMID 33961781].